Gene list: regulation of cell-substrate junction assembly
Species: Homo sapiens
Database: Harmonizome dataset GO Biological Process Annotations 2025
Description: Any process that modulates the rate, frequency, or extent of cell-substrate junction assembly. Cell-substrate junction assembly is the aggregation, arrangement and bonding together of a set of components to form a junction between a cell and its substrate. (Gene Ontology, GO_0090109)
Link: http://amigo.geneontology.org/amigo/term/GO:0090109
Set type: biological process
Association: gene-biological process associations from curated gene annotations
Measurement: association by literature curation

Genes (22):
ACTG1, CAMSAP3, CLASP1, CORO1C, DAPK3, DUSP3, EFNA5, EPHA3, GPM6B, LDB2, LIMCH1, MACF1, PEAK1, PTK2, PTPRA, RHOA, ROCK1, ROCK2, SLC9A1, SLK, TLN1, VCL
